# hypertrophic cardiomyopathy 2

Organism: Rattus norvegicus
Source: Alliance of Genome Resources disease annotations
Evidence codes: IEA electronic annotation

A familial hypertrophic cardiomyopathy that has material basis in heterozygous mutation in the cardiac troponin-T2 gene (TNNT2).

Associated genes (1):
- Tnnt2 (troponin T2, cardiac type): implicated via orthology, IEA based on TNNT2 (Hsa), Tnnt2 (Mmu)

Identifier: DOID:0110308
Synonyms: cardiomyopathy familial hypertrophic 2; CMH2
Parent terms: is a familial hypertrophic cardiomyopathy
